Organism: Homo sapiens
Source: miEAA, NPInter mature

microRNAs (114):
hsa-miR-600, hsa-miR-649, hsa-miR-222-3p, hsa-miR-340-3p, hsa-miR-1909-3p, hsa-miR-620, hsa-miR-204-5p, hsa-miR-655-3p, hsa-miR-211-5p, hsa-miR-597-5p, hsa-miR-139-3p, hsa-miR-124-3p, hsa-miR-539-5p, hsa-miR-301a-3p, hsa-miR-4326, hsa-miR-153-3p, hsa-miR-1301-3p, hsa-miR-454-3p, hsa-miR-297, hsa-miR-302a-3p, hsa-miR-144-3p, hsa-miR-219a-2-3p, hsa-miR-15a-3p, hsa-miR-16-1-3p, hsa-miR-4280,
hsa-miR-4465, hsa-miR-490-3p, hsa-miR-15b-3p, hsa-miR-4302, hsa-miR-6088, hsa-miR-592, hsa-miR-199a-3p, hsa-miR-626, hsa-miR-605-5p, hsa-miR-3146, hsa-miR-151a-3p, hsa-miR-4272, hsa-miR-25-3p, hsa-miR-26b-3p, hsa-miR-105-3p, hsa-miR-548v, hsa-miR-3121-3p, hsa-miR-501-3p, hsa-miR-675-3p, hsa-miR-130a-3p, hsa-miR-187-3p, hsa-miR-1323, hsa-miR-221-3p, hsa-miR-4310, hsa-miR-519d-3p,
hsa-miR-590-3p, hsa-miR-548a-3p, hsa-miR-107, hsa-miR-3161, hsa-miR-491-3p, hsa-miR-548x-3p, hsa-miR-148b-3p, hsa-miR-496, hsa-miR-155-3p, hsa-miR-26a-2-3p, hsa-miR-1184, hsa-miR-339-3p, hsa-miR-526b-3p, hsa-miR-759, hsa-miR-103a-2-5p, hsa-miR-20b-3p, hsa-miR-1827, hsa-miR-338-3p, hsa-miR-582-3p, hsa-miR-1297, hsa-miR-186-3p, hsa-miR-4295, hsa-miR-17-3p, hsa-miR-548f-3p, hsa-miR-548l,
hsa-miR-369-3p, hsa-miR-3149, hsa-miR-143-3p, hsa-miR-497-3p, hsa-miR-128-3p, hsa-miR-770-5p, hsa-miR-301b-3p, hsa-miR-1179, hsa-miR-195-3p, hsa-miR-106a-3p, hsa-miR-498-5p, hsa-miR-4305, hsa-miR-203a-3p, hsa-miR-106b-3p, hsa-miR-3163, hsa-miR-20a-3p, hsa-miR-323b-3p, hsa-miR-4255, hsa-miR-577, hsa-miR-548e-3p, hsa-miR-199b-3p, hsa-miR-643, hsa-miR-1270, hsa-miR-4312, hsa-miR-152-3p,
hsa-miR-214-3p, hsa-miR-623, hsa-miR-1206, hsa-miR-630, hsa-miR-4770, hsa-miR-93-3p, hsa-miR-375-3p, hsa-miR-548o-3p, hsa-miR-32-3p, hsa-miR-148a-3p, hsa-miR-568, hsa-miR-130b-3p, hsa-miR-424-3p, hsa-miR-548c-3p

microRNA set: RBM24
